Organism: Homo sapiens
Source: ChEA3 tissue library, colon
Content: genes co-expressed with the factor in samples of this tissue

Co-expressed genes (300):
ZNF780B, ZNF616, RAPGEF6, ALMS1, RICTOR, ZNF594, UBN2, RUFY2, LCORL, ZNF644, MYO9A, ZMYM5, ORC2, BRAF, VCPIP1, ZNF460, ZNF17, ZNF451, CHD1, CHML, MGA, BDP1, WDR5B, DZIP3, PHF3,
ZBED6, ARID2, RLIM, CEP162, ZNF587B, MORC3, SP4, AQR, CEP97, BRWD1, ZSCAN12, SCAF8, HBS1L, ATAD5, USP34, ZNF614, RBAK, FNIP1, ZZZ3, TUT4, ASH1L, MPHOSPH9, BRD10, ZNF207, ZCCHC4,
ZFYVE16, RIF1, PCF11, NF1, SRBD1, BCAS3, VPS8, RBM15, ERCC6L2, ZNF292, NUFIP2, SCLT1, CEP192, PHAX, UBR1, KIAA1958, ZNF136, RALGAPA1, ICE2, TTC21B, USP24, MTF2, CEP135, CCDC66, ZNF107,
CCSER1, KDM5A, CEP295, APPBP2, MED13, DDX6, SMG1, CPLANE1, ZGRF1, BPTF, CLASP2, G2E3, HELZ, FER, BAZ2B, ATR, SHPRH, TSGA10, ZBTB35, PTPN4, TRIM33, KRABD5, VWA8, ZNF441, MEGF11,
POLK, MYSM1, CENPC, ZNF551, KBTBD7, BOD1L1, SNIP1, AFG2A, ZNF782, UBA6, RNF169, ZNF148, N4BP2, ZNF680, PAPOLG, LRBA, PIK3C3, ZNF180, VIRMA, RLF, ZFYVE26, CCT6A2P, RP4-814D15.1, ZNF695, PIKFYVE,
ZNF407, TYW5, MBTD1, TRPM7, TMEM161B, NAA25, ZBTB37, CEP44, ZNF714, SENP6, ARIH1, CWF19L2, AC002543.2, RSBN1, ARAP2, BIRC6, EBLN2, BRCA2, PPIP5K2, ZNF639, DIS3, BRIP1, STK3, DMXL1, TPM3P9,
ZCCHC7, DGKH, ATRX, ARHGAP5, THUMPD1, NRDE2, TBC1D32, NHLRC2, SCAF11, ZNF800, ZNF117, KCTD18, CEP76, SPICE1, ATAD2B, LRRC37A4P, NKAPD1, INVS, ZNF252P, USP49, EXOSC6, CDC40, ZNF669, ZNF721, MKLN1,
RP11-288H12.3, MED17, UIMC1, ETF1P2, RP5-1021I20.4, PSMD10P1, SBF2, UBXN7, IREB2, STXBP4, PCNX4, PHIP, MIS18BP1, NBAS, USP37, CEP350, ZCCHC8, SETX, GAPVD1, USP33, RAB21, BRWD3, ZNF623, VPS13A, PRP4K,
MLH3, FOXN2, ZNF443, BLTP1, USP25, GVQW1, CYP20A1, ADAM22, MTPAP, CCDC91, EDRF1, RP11-176H8.1, DDHD2, CCDC171, LRP2BP, DLEU1, ATM, GAS2L3, PIAS2, CHD7, ZNF121, PIK3C2A, LTN1, SLC25A36, RP11-157K17.5,
CENPL, MATR3, ZNF33B, CCT6A3P, REV1, CEP128, BLTP3B, SPG11, ZNF484, ZNF765, SYNE2, EXOC8, ICA1L, ARHGEF12, ZNF200, MTMR9, LRIG2, JMJD1C, MAP3K2, ZNF417, CLK4, MDN1, SMG1P7, N4BP2L2, ZMYM2,
INTS6, ALG10B, PDS5B, ASB14, ERCC6, WDFY3, PLEKHM3, AASDH, MRE11, ZNF619, RC3H1, SMCHD1, RABGAP1L, PCM1, FAM204A, DICER1, ATF7IP, DCP2, MSH3, SLC60A2, LRRTM2, RTKN2, MARCHF7, ZBTB11, TOPORS,
CAND1, GTPBP10, RBM41, ANKRD26, FAM117B, NDUFAF5, RANBP2, MFSD1P1, ZNF543, WDR7, TASOR, DENND4A, ZNF597, PAXIP1, CNOT2, NIPBL, ZNF621, HEATR5B, FANCM, RAD50, HMGB1P7, EMSY, FBXO22, GPALPP1, UBE3A

Transcription factor: ZNF776 (zinc finger protein 776)
